Gene list: histone h3-k9 modification
Species: Homo sapiens
Database: Harmonizome dataset GO Biological Process Annotations
Description: The modification of histone H3 at a lysine in position 9 of the histone. (Gene Ontology, GO_0061647)
Link: http://amigo.geneontology.org/amigo/term/GO:0061647
Set type: biological process
Association: gene-biological process associations from curated gene annotations
Measurement: association by literature curation

Genes (27):
- ARID4A (AT-rich interaction domain 4A)
- ARID4B (AT-rich interaction domain 4B)
- BAZ2A (bromodomain adjacent to zinc finger domain 2A)
- CRTC2 (CREB regulated transcription coactivator 2)
- EHMT1 (euchromatic histone lysine methyltransferase 1)
- EHMT2 (euchromatic histone lysine methyltransferase 2)
- HDAC1 (histone deacetylase 1)
- HDAC10 (histone deacetylase 10)
- HDAC11 (histone deacetylase 11)
- HDAC2 (histone deacetylase 2)
- HDAC3 (histone deacetylase 3)
- HDAC4 (histone deacetylase 4)
- HDAC5 (histone deacetylase 5)
- HDAC6 (histone deacetylase 6)
- HDAC7 (histone deacetylase 7)
- HDAC8 (histone deacetylase 8)
- HDAC9 (histone deacetylase 9)
- KAT2B (lysine acetyltransferase 2B)
- KDM3A (lysine demethylase 3A)
- PRDM5 (PR/SET domain 5)
- PRDM8 (PR/SET domain 8)
- SETDB1 (SET domain bifurcated histone lysine methyltransferase 1)
- SETDB2 (SET domain bifurcated histone lysine methyltransferase 2)
- SIRT1 (sirtuin 1)
- SIRT6 (sirtuin 6)
- SUV39H1 (SUV39H1 histone lysine methyltransferase)
- SUV39H2 (SUV39H2 histone lysine methyltransferase)
